Organism: Bos taurus
Source: Gene Ontology annotations
Aspect: biological process
Evidence codes: IEA electronic annotation

Genes annotated directly (2):
- MMRN2 (multimerin 2): involved in, IEA
- GJA1 (gap junction protein alpha 1): involved in, IEA

Further genes annotated to more specific terms (16):
- SIX4 (SIX homeobox 4)
- FGF2 (fibroblast growth factor 2)
- SIX1 (SIX homeobox 1)
- GREM1 (gremlin 1, DAN family BMP antagonist)
- GATA3 (GATA binding protein 3)
- NOG (noggin)
- SMO (smoothened, frizzled class receptor)
- GDNF (glial cell derived neurotrophic factor)
- LGR4 (leucine rich repeat containing G protein-coupled receptor 4)
- ABL1 (ABL proto-oncogene 1, non-receptor tyrosine kinase)
- BMP4 (bone morphogenetic protein 4)
- STOX1 (storkhead box 1)
- SOX8 (SRY-box transcription factor 8)
- HOXB7 (homeobox B7)
- PIK3CD (phosphatidylinositol-4,5-bisphosphate 3-kinase catalytic subunit delta)
- SIRT6 (sirtuin 6)

GO term: positive regulation of morphogenesis of an epithelium
Any process that activates or increases the frequency, rate or extent of morphogenesis of an epithelium.
Identifier: GO:1905332
Synonyms: positive regulation of epithelium morphogenesis; up regulation of epithelium morphogenesis; up regulation of morphogenesis of an epithelium; up-regulation of epithelium morphogenesis; up-regulation of morphogenesis of an epithelium; upregulation of epithelium morphogenesis
Parent terms: is a positive regulation of developmental process; is a regulation of morphogenesis of an epithelium
Regulates: positively regulates morphogenesis of an epithelium
Child terms with annotated genes: positive regulation of branching involved in lung morphogenesis (1); renal vesicle induction (1); positive regulation of branching involved in ureteric bud morphogenesis (9); positive regulation of otic vesicle morphogenesis (1); positive regulation of epithelial tube formation (6); positive regulation of blood vessel branching (3)
